Pheochromocytoma
Homo sapiens, Enrichr library Rare Diseases AutoRIF Gene Lists

Set type: genes associated with a disease
Resource: https://amp.pharm.mssm.edu/geneshot/

Genes (101):
- EPO (erythropoietin)
- CRH (corticotropin releasing hormone)
- SP1 (Sp1 transcription factor)
- PLD2 (phospholipase D2)
- SDHB (succinate dehydrogenase complex iron sulfur subunit B)
- CASP8 (caspase 8)
- BCL2L1 (BCL2 like 1)
- GAN (gigaxonin)
- PTEN (phosphatase and tensin homolog)
- SDHAF2 (succinate dehydrogenase complex assembly factor 2)
- ACE (angiotensin I converting enzyme)
- HRAS (HRas proto-oncogene, GTPase)
- SDHC (succinate dehydrogenase complex subunit C)
- HEBP1 (heme binding protein 1)
- FAS (Fas cell surface death receptor)
- SNAP25 (synaptosome associated protein 25)
- CDKN1A (cyclin dependent kinase inhibitor 1A)
- CEACAM5 (CEA cell adhesion molecule 5)
- PTGS2 (prostaglandin-endoperoxide synthase 2)
- BDNF (brain derived neurotrophic factor)
- NODAL (nodal growth differentiation factor)
- SLC6A2 (solute carrier family 6 member 2)
- APP (amyloid beta precursor protein)
- POLE (DNA polymerase epsilon, catalytic subunit)
- TPM3 (tropomyosin 3)
- MEN1 (menin 1)
- ADM (adrenomedullin)
- BAD (BCL2 associated agonist of cell death)
- ANG (angiogenin)
- HP (haptoglobin)
- AKT1 (AKT serine/threonine kinase 1)
- MAL (mal, T cell differentiation protein (MAL blood group))
- GFAP (glial fibrillary acidic protein)
- CHGA (chromogranin A)
- ERBB2 (erb-b2 receptor tyrosine kinase 2)
- POMC (proopiomelanocortin)
- HMOX1 (heme oxygenase 1)
- SRC (SRC proto-oncogene, non-receptor tyrosine kinase)
- GSK3B (glycogen synthase kinase 3 beta)
- CA2 (carbonic anhydrase 2)
- COIL (coilin)
- CCK (cholecystokinin)
- STAT3 (signal transducer and activator of transcription 3)
- FGF2 (fibroblast growth factor 2)
- FOS (Fos proto-oncogene, AP-1 transcription factor subunit)
- MTOR (mechanistic target of rapamycin kinase)
- CDKN1B (cyclin dependent kinase inhibitor 1B)
- KIT (KIT proto-oncogene, receptor tyrosine kinase)
- PNMT (phenylethanolamine N-methyltransferase)
- JUNB (JunB proto-oncogene, AP-1 transcription factor subunit)
- REN (renin)
- TNF (tumor necrosis factor)
- RHOA (ras homolog family member A)
- CASP3 (caspase 3)
- KIF1B (kinesin family member 1B)
- NF1 (neurofibromin 1)
- BCR (BCR activator of RhoGEF and GTPase)
- NFE2L2 (NFE2 like bZIP transcription factor 2)
- MKI67 (marker of proliferation Ki-67)
- SDHA (succinate dehydrogenase complex flavoprotein subunit A)
- NGF (nerve growth factor)
- C6 (complement C6)
- MYC (MYC proto-oncogene, bHLH transcription factor)
- PI3 (peptidase inhibitor 3)
- EGR1 (early growth response 1)
- ADCYAP1 (adenylate cyclase activating polypeptide 1)
- RHO (rhodopsin)
- FH (fumarate hydratase)
- MSC (musculin)
- RAC1 (Rac family small GTPase 1)
- PGLS (6-phosphogluconolactonase)
- CDKN2A (cyclin dependent kinase inhibitor 2A)
- AGTR2 (angiotensin II receptor type 2)
- CGA (glycoprotein hormones, alpha polypeptide)
- EGF (epidermal growth factor)
- EGFR (epidermal growth factor receptor)
- TERT (telomerase reverse transcriptase)
- PTH (parathyroid hormone)
- GDNF (glial cell derived neurotrophic factor)
- HIF1A (hypoxia inducible factor 1 subunit alpha)
- CASP9 (caspase 9)
- EPAS1 (endothelial PAS domain protein 1)
- NPS (neuropeptide S)
- BCL2 (BCL2 apoptosis regulator)
- BAX (BCL2 associated X, apoptosis regulator)
- TYR (tyrosinase)
- TMEM127 (transmembrane protein 127)
- VHL (von Hippel-Lindau tumor suppressor)
- KY (kyphoscoliosis peptidase)
- EGLN1 (egl-9 family hypoxia inducible factor 1)
- LPA (lipoprotein(a))
- VIP (vasoactive intestinal peptide)
- CD34 (CD34 molecule)
- C2 (complement C2)
- ECD (ecdysoneless cell cycle regulator)
- SRI (sorcin)
- RET (ret proto-oncogene)
- NPY (neuropeptide Y)
- PRKN (parkin RBR E3 ubiquitin protein ligase)
- SDHD (succinate dehydrogenase complex subunit D)
- TAT (tyrosine aminotransferase)
